Organism: Homo sapiens
Source: Probes & Drugs

Targets (6):
- HPGD (15-hydroxyprostaglandin dehydrogenase): biochemical pActivity 4.6
- RORC (RAR related orphan receptor C): biochemical pActivity 4.95
- FTL (ferritin light chain): biochemical pActivity 4.55
- NPC1 (NPC intracellular cholesterol transporter 1): biochemical pActivity 6.9
- HTT (huntingtin): biochemical pActivity 4.9
- RAB9A (RAB9A, member RAS oncogene family): biochemical pActivity 6.5

Compound: WAY-350079
